Gene list: positive regulation of interferon-gamma production
Species: Homo sapiens
Database: Harmonizome dataset GO Biological Process Annotations
Description: Any process that activates or increases the frequency, rate, or extent of interferon-gamma production. Interferon-gamma is also known as type II interferon. (Gene Ontology, GO_0032729)
Link: http://amigo.geneontology.org/amigo/term/GO:0032729
Set type: biological process
Association: gene-biological process associations from curated gene annotations
Measurement: association by literature curation

Genes (52):
ABL1, ABL2, BCL3, CARMIL2, CCR2, CD2, CD276, CD3E, CEBPG, EBI3, FADD, FZD5, HLA-DPA1, HLA-DPB1, HSPD1, IFNAR1, IFNL1, IL12A, IL12B, IL12RB1, IL12RB2, IL18, IL18R1, IL1B, IL2,
IL21, IL23A, IL23R, IL27, IL27RA, IRF8, ISL1, LTA, PDE4B, PDE4D, PYCARD, RIPK2, SASH3, SLC11A1, TLR3, TLR4, TLR7, TLR8, TLR9, TNF, TNFRSF13C, TNFSF4, TNFSF9, TXK, WNT5A,
ZFPM1, ZP3
